Neoplasm Invasiveness
Homo sapiens, Enrichr library DisGeNET

Set type: genes associated with a disease
Resource: https://www.disgenet.org

Genes (182):
AXL, MT2A, TIMP3, EGF, ETS1, ARF1, MIR215, LOXL2, SHBG, XPC, SP1, HMGA2, CTSD, GAB2, DEK, TNF, HIF1A, CTNNB1, ESR1, MMP2, NOS2, MIR200C, GLYCAM1, CTBP2, ANXA1,
CDH2, PTEN, ALKBH8, LEF1, EPO, IREB2, HULC, RNF207, CTSB, CTSS, AHNAK, PRDX2, KDM1A, PAGE4, FN1, CCL5, KRT19, HMGCS2, NRG1, BSG, BRMS1, NTRK2, SEMA3A, SMPD1, PDCD4,
ITGB1, PLAU, FOXP1, CD24, CCL2, ZBTB16, CYP2E1, MYLK, SET, MIR191, CXCL12, ALDOA, EDNRB, LIN28A, MIR217, TKT, TXN, ENO1, KRT7, PTK2, FTL, AHR, NUAK1, MAPK3, ZEB2,
FTH1, MT3, CDH1, ID4, AMBP, MMP9, EIF4E, TMEM139, NME1, S100A4, TLR4, ADAMTS1, SNAI2, ITPK1, MIR346, TLN1, MAPK1, H19, VIM, SEPTIN9, FGF16, CSTB, IGF1, ANXA2, S1PR2,
MIR940, PKM, TF, MIR200B, ELP1, IL6, TWIST1, TIMP1, XRCC3, HRAS, ITGA5, RPSA, PPP1R12B, CD82, MMP1, DNMT1, MMP14, MGAT5B, S100A11, IL1B, UBQLN1, MIR141, RELA, EPOR, EGFR,
SORL1, TP53BP2, ZEB1, ELP3, CFL1, MET, RPS6KA3, EPS8, MYH9, MMP3, IL1RN, ACTB, SLC6A12, NCAM1, HGF, ALOX5, LDHB, SRC, CTU2, TGFB1, ZFP36, SOX11, SOD2, CDKN2A, BCAR1,
SEMA3C, TBX15, SLC39A10, ANGPTL4, MALAT1, SNAI1, CALU, ACO1, RPL3L, MYD88, TGIF1, RECK, CXCR4, DLX4, AKR1B10, PLAUR, EEF2, DMD, CAT, CHI3L1, CTU1, RHOA, EN1, LGI1, HMOX1,
HOXB13, PAX6, CHRNA7, SUMO1, MIR155, CALR, HPSE
